Organism: Homo sapiens
Source: ChEA3 tissue library, liver
Content: genes co-expressed with the factor in samples of this tissue

Co-expressed genes (300):
SUCLG2, CTSO, C6, DMGDH, C8B, SLC38A4, SCP2, HAO1, SLC46A3, SLC2A2, MMUT, F9, PBLD, APOF, EHHADH, TTPA, ALDH9A1, KCND3, MAT1A, TAPT1, CD302, C1S, MBL2, ALDH8A1, KMO,
ALDH5A1, ADH6, PLSCR4, GC, CYP2J2, ADH1B, ALDH6A1, KLKB1, SEPSECS, AADAC, MTARC2, MTHFD1, MASP1, NNT, GYS2, SLC27A2, PGM1, NDFIP1, FAM8A1, EPB41L4B, AQP9, N4BP2L1, C1R, BAAT, GLYATL1,
CYP2C9, ACBD5, GNE, UGP2, BHMT2, HSDL2, ENTPD5, SLC35D1, DPYS, HSD17B6, ACADSB, F13B, PON1, C9, PI4K2B, BCKDHB, CBR4, NADK2, ADH1C, AK3, ABAT, FMO3, PAH, PROS1, ACAT1,
SMIM14, SLC16A2, CFHR5, DHTKD1, CYP4V2, GRAMD1C, SLC41A2, HSD17B4, CAT, XDH, SHMT1, C8A, CP, IQGAP2, FMO4, DBT, HIBADH, AOX1, HSD17B13, ACADM, CPN2, GHR, CYP4F3, SLC25A13, GBA3,
CYP39A1, CDO1, CRHBP, C1RL, NDRG2, SLC25A15, PON3, CLPX, MCCC2, CFH, MPDZ, PANK1, MOGAT2, AGMO, IFNAR1, IVD, A1CF, ST3GAL6, SLCO1B1, SLC31A1, F11, RUNDC3B, GDF2, GATM, TMEM220,
TPMT, WWP1, OTC, KLF12, PCCA, ENPEP, PIPOX, EDNRB, CPB2, GLYAT, APOL6, FAM149A, SERPINC1, CYP4F2, AADAT, IGF1, HNMT, ALDH2, TMT1A, HSD11B1, ALDOB, AKR1D1, PAIP2B, ACSM3, NAT2,
GLS2, ABCG8, NUGGC, DCUN1D4, CYP4A11, MYO1B, ST6GAL1, CYP8B1, KNG1, MRC1, GBP7, ACADL, TRPM8, AR, AGXT2, CIDEB, TDO2, PCTP, FOLH1, F8, ARID3C, HMGCS2, DNASE1L3, ABCA6, OGDHL,
CFHR2, ADH1A, SFXN1, SLC22A1, IYD, SORD, RBBP9, CFHR3, PDSS2, SLC35A3, SLC10A1, RANBP3L, FOLH1B, NR1H4, PEX19, RAPGEF4, AFM, OIT3, SRD5A1, PLPP3, ACVR1C, KDSR, CFI, CYP2C8, CFHR4,
ADRA1B, ITIH4, SERPINA10, CD5L, DMRTA1, ADH4, PLPBP, THNSL1, SEC14L2, MAOB, HAO2, ABCA8, TUBE1, CYP2C18, SERPINA11, SRD5A2, BCHE, SLC6A1, CHN2, MS4A6A, ACOT12, PRRG4, ARG1, PNPO, NAAA,
CRYL1, ALB, ACSL1, EPHX2, BHMT, AZGP1, CFL2, SLC47A1, ACOX1, NAPEPLD, CYP2E1, SULT2A1, UROC1, RDH16, LARP4, GPD1, CD4, ETNPPL, SALL1, HADH, SLC27A5, ATP11C, AIG1, SDHD, MTMR10,
C2, SEC62, CFB, INHBC, BIVM, FBP1, CMBL, ANGPTL6, CXCL12, TIGD2, CEP70, ZNF385B, WDR72, LYVE1, ZFP1, MCCC1, IPMK, MARCO, HOGA1, GGCX, ACSM2B, SLC25A20, FH, KLHL2, ACSM5,
TSPAN12, SLC22A3, BKGD, TLCD4, HADHB, MRO, VWA8, NR5A2, ERLIN1, RIDA, SLC17A1, ITIH1, GPHN, ALDH1B1, NHLRC3, DIO1, SAR1B, MTND4P20, SLCO1B3, DECR1, ATPAF1, CYP4A22, PER3, CFHR1, DAO

Transcription factor: CREBL2 (cAMP responsive element binding protein like 2)
